Organism: Homo sapiens
Source: DSigDB
Evidence: text mining of abstracts

Genes named with it (4):
- FTO (FTO alpha-ketoglutarate dependent dioxygenase): PMID 23257906, 24123374, 23168043, 20712329, 23298312, 24266214
- GTF2A1L (general transcription factor IIA subunit 1 like): PMID 21456285, 23149480, 20832257, 24785360, 22918450, 22512285
- HMOX1 (heme oxygenase 1): PMID 21075647, 21075647, 21037234, 23525626, 23525626, 23604711
- CYLD (CYLD lysine 63 deubiquitinase): PMID 21932284, 22113251, 21597142, 22990089, 23822536, 22400273

Compound: stannum
